Structure: maxillary sensory complex primordium
Species: Drosophila melanogaster
Database: Alliance of Genome Resources curated wild-type expression
Description: A(n) primordium that develops into some embryonic maxillary sensory complex. It develops from some gnathal primordium.
Identifier: FBbt:00005544
Parent terms: is a developing embryonic structure; is a sensory nervous system primordium; is a dorsal ectoderm derivative; part of late extended germ band embryo; part of dorsal closure embryo

Genes expressed here (44):
- al (aristaless): (embryonic stage 11, RNA in situ); (embryonic stage 10, RNA in situ); 2 more
- amos (absent MD neurons and olfactory sensilla): (embryonic stage 12, RNA in situ); (embryonic stage 11, RNA in situ)
- aos (argos): (embryonic stage 12, RNA in situ); (embryonic stage 11, RNA in situ)
- ase (asense): (embryonic stage 11, RNA in situ); (embryonic stage 12, RNA in situ)
- ato (atonal): (embryonic stage 11, immunohistochemistry) PMID:22307614
- B-H1 (BarH1): (embryonic stage 12, RNA in situ); (embryonic stage 11, RNA in situ)
- B-H2 (BarH2): (embryonic stage 12, RNA in situ); (embryonic stage 11, RNA in situ)
- Cap-D2 (CAP-D2 condensin subunit): (embryonic stage 11, RNA in situ); (embryonic stage 12, RNA in situ)
- cato (cousin of atonal): (embryonic stage 11, RNA in situ); (embryonic stage 12, RNA in situ)
- CG11409 (uncharacterized protein): (embryonic stage 12, RNA in situ); (embryonic stage 11, RNA in situ)
- CG13653 (uncharacterized protein): (embryonic stage 11, RNA in situ); (embryonic stage 12, RNA in situ)
- CG14253 (uncharacterized protein): (embryonic stage 11, RNA in situ); (embryonic stage 12, RNA in situ)
- CG3961 (uncharacterized protein): (embryonic stage 11, RNA in situ); (embryonic stage 12, RNA in situ)
- CG9135 (uncharacterized protein): (embryonic stage 11, RNA in situ); (embryonic stage 12, RNA in situ)
- Cp110 (Centriolar coiled coil protein 110kDa): (embryonic stage 11, RNA in situ); (embryonic stage 12, RNA in situ)
- cpo (couch potato): (embryonic stage 11, RNA in situ); (embryonic stage 12, RNA in situ)
- Dfd (Deformed): (embryonic stage 11, RNA in situ); (embryonic stage 12, RNA in situ)
- Dll (Distal-less): (embryonic stage 11, RNA in situ); (embryonic stage 12, RNA in situ); 1 more
- dnd (dead end): (embryonic stage 12, RNA in situ); (embryonic stage 11, RNA in situ)
- ems (empty spiracles): (embryonic stage 11, RNA in situ); (embryonic stage 12, RNA in situ)
- fd96Ca (forkhead domain 96Ca): (embryonic stage 11, RNA in situ); (embryonic stage 12, RNA in situ)
- His2Av (Histone H2A variant): (embryonic stage 12, RNA in situ); (embryonic stage 11, RNA in situ)
- IFT46 (Intraflagellar transport 46): (embryonic stage 11, RNA in situ); (embryonic stage 12, RNA in situ)
- lbl (ladybird late): (embryonic stage 12, RNA in situ); (embryonic stage 11, RNA in situ)
- loco (locomotion defects): (embryonic stage 11, RNA in situ); (embryonic stage 12, RNA in situ)
- Mcm2 (Minichromosome maintenance 2): (embryonic stage 11, RNA in situ); (embryonic stage 12, RNA in situ)
- nAChRbeta3 (nicotinic Acetylcholine Receptor beta3): (embryonic stage 12, RNA in situ); (embryonic stage 11, RNA in situ)
- nw (narrow): (embryonic stage 12, RNA in situ); (embryonic stage 11, RNA in situ)
- oaf (out at first): (embryonic stage 12, RNA in situ); (embryonic stage 11, RNA in situ)
- pdm2 (POU domain protein 2): (embryonic stage 9, RNA in situ); (embryonic stage 11, RNA in situ); 2 more
- Poxn (Pox neuro): (embryonic stage 11, RNA in situ); (embryonic stage 12, RNA in situ)
- prd (paired): (embryonic stage 11, RNA in situ); (embryonic stage 12, RNA in situ)
- pros (prospero): (embryonic stage 11, RNA in situ); (embryonic stage 12, RNA in situ)
- qsm (quasimodo): (embryonic stage 11, RNA in situ); (embryonic stage 12, RNA in situ)
- Rfx (Rfx): (embryonic stage 12, RNA in situ); (embryonic stage 11, RNA in situ)
- sens (senseless): (embryonic stage 11, immunohistochemistry) PMID:22307614; (embryonic stage 12, RNA in situ); 1 more
- seq (sequoia): (embryonic stage 11, RNA in situ); (embryonic stage 12, RNA in situ)
- shg (shotgun): (embryonic stage 9, RNA in situ); (embryonic stage 12, RNA in situ); 2 more
- Sox15 (Sox box protein 15): (embryonic stage 11, RNA in situ); (embryonic stage 12, RNA in situ)
- sv (shaven): (embryonic stage 11, RNA in situ); (embryonic stage 12, RNA in situ)
- TfAP-2 (Transcription factor AP-2): (embryonic stage 11, RNA in situ); (embryonic stage 12, RNA in situ)
- toe (twin of eyg): (embryonic stage 12, RNA in situ); (embryonic stage 11, RNA in situ)
- Toll-6 (Toll-6): (embryonic stage 9, RNA in situ); (embryonic stage 10, RNA in situ)
- twz (tiwaz): (embryonic stage 11, RNA in situ); (embryonic stage 12, RNA in situ)
